Phenotype: sensitive to acidity
Species: Schizosaccharomyces pombe
Database: PomBase single-locus phenotype annotations
Description: A cell phenotype observed in the vegetative growth phase of the life cycle in which cells show increased sensitivity to acidic pH. Cells stop growing (and may die) at a pH that allows wild type cells to grow.
Identifier: FYPO:0000722
Synonyms: decreased growth during cellular response to acidity; decreased vegetative cell population growth during cellular response to acidity; hypersensitive to acidity; sensitive to acidity during vegetative growth
Parent terms: is a sensitive to stress during vegetative growth

Genes whose perturbation gives this phenotype (3):
- ssp1 (calcium/calmodulin-dependent (CaMKK) protein kinase Ssp1): ssp1delta (deletion, cell growth assay) PMID:10233158
- sty1 (mitogen-activated protein kinase Sty1): sty1delta (deletion, cell growth assay) PMID:10233158
- pma1 (P3-type proton ATPase Pma1): pma1-1 (amino_acid_mutation, Not assayed or wild type, cell growth assay) PMID:1833395
